Isthmic organizer cell, Embryo
Mus musculus, CellMarker 2.0

Papers: The single-cell transcriptional landscape of mammalian organogenesis. Nature 2019 (PMID 30787437)
Tissue: Embryo
Condition: normal

Marker genes (5):
- En2 (engrailed 2): experiment (PMID 30787437)
- Fgf15 (fibroblast growth factor 15): experiment (PMID 30787437)
- Fgf17 (fibroblast growth factor 17): experiment (PMID 30787437)
- Fgf8 (fibroblast growth factor 8): experiment (PMID 30787437)
- Pax5 (paired box 5): experiment (PMID 30787437)
